# Squamous cell carcinoma of oropharynx

Organism: Homo sapiens
Source: DisGeNET, all sources
Class: Neoplastic Process

Score 0.3 or more (4):
ATR, ING1, PTEN, TNFRSF10B

Score 0.1 to 0.3 (6):
- CDKN2A (cyclin dependent kinase inhibitor 2A)
- STAT1 (signal transducer and activator of transcription 1)
- TP53 (tumor protein p53)
- BRD4 (bromodomain containing 4)
- NUTM1 (NUT midline carcinoma family member 1)
- H3P10 (H3 histone pseudogene 10)

Score below 0.1, mostly text-mined (145):
CD274, EGFR, SMUG1, CD44, BCL2, CTNNB1, ERBB2, MDM4, TLR5, TLR7, CCND1, ERBB3, FGFR1, IL1A, IL10, MAGEA2, S100A9, MAGEA2B, NAT2, ACTB, AKT1, APEX1, FAS, FASLG, AZGP1,
BRCA1, CALCR, CALR, CASP3, CASP8, RUNX3, CD33, CD70, CDKN1A, CST6, CTRL, DAPK1, E2F1, E2F2, EPHB2, ERCC2, ERCC4, ERCC5, ERN1, ESR2, FGFR3, FGFR4, FOXM1, SFN, GSTP1,
HELLS, HIF1A, HRAS, HSPA5, IL6, CXCL8, IL17A, KDR, KRAS, KRT7, KRT17, LCN1, LOX, MDM2, MET, MGMT, MMP1, MMP7, MMP9, MMP13, MSMB, MST1, MT-CO2, NOTCH1, OGG1,
PEG3, PGR, PRKCD, MAPK1, PTGS2, PTHLH, RAD51, RAP1GAP, RARB, S100A4, SHH, SLC6A8, SPARC, TGFB1, TIMP3, TNF, TP73, HSP90B1, TRH, NR1H2, VCP, XBP1, XPC, XRCC1, DEK,
CDK10, EIF2AK3, CDK2AP2, NDRG1, PRMT5, MYBBP1A, SUB1, RPP14, DDX20, CADM1, NIPBL, MYOF, SMR3A, PDCD4, LAMTOR2, SF3B6, CEP55, CHFR, KDM3A, RAD18, RAB25, ZNF248, PPP1R2C, PDCD1LG2, ARHGAP24,
TMPRSS13, ORAI1, LMLN, AZIN2, VPS37A, GADL1, MIR146A, MIR149, MIR191, MIR203A, MIR205, MIR21, MIR34A, MIR193B, MIR497, MIR499A, MIR455, MIR1281, MIR3194, H3P8

UMLS: C0280313
